GO term: sorocarp stalk morphogenesis
Species: Dictyostelium discoideum
Database: Gene Ontology annotations
Description: The process in which the sorocarp stalk is generated and organized. The sorocarp stalk is a tubular structure that consists of cellulose-covered cells stacked on top of each other and surrounded by an acellular stalk tube composed of cellulose and glycoprotein. An example of this process is found in Dictyostelium discoideum.
Identifier: GO:0036360
Parent terms: is a anatomical structure morphogenesis; part of sorocarp stalk development; part of sorocarp morphogenesis
Aspect: biological process
Evidence codes: IMP mutant phenotype

Genes annotated directly (9):
- DDB_G0270306 (hypothetical protein): acts upstream of or within, IMP PMID:34883046
- aarA (hypothetical protein): involved in, IMP PMID:11130075; IMP PMID:22902739
- rgaA (IQGAP-related protein): involved in, IMP PMID:22902739; IMP PMID:8830653
- DG1062 (hypothetical protein): acts upstream of or within, IMP PMID:34883046
- ctxA (actin binding protein): involved in, IMP PMID:22902739
- spsA (hypothetical protein): acts upstream of or within, IMP PMID:10209300
- expl3 (expansin-like protein): acts upstream of or within, IMP PMID:25932374
- roco11 (ROCO family protein kinase): acts upstream of or within, IMP PMID:20348387
- vinA (vinculin A): involved in, IMP PMID:22902739
